Organism: Schizosaccharomyces pombe
Source: Gene Ontology annotations
Aspect: biological process
Evidence codes: IBA biological aspect of ancestor; IDA direct assay; IEA electronic annotation; IMP mutant phenotype; ISO sequence orthology; ISS sequence or structural similarity

Genes annotated directly (7):
- ani1 (FKBP-type peptidyl-prolyl cis-trans isomerase): involved in, IDA PMID:36423630
- imp4 (U3 snoRNP-associated protein Imp4): involved in, ISO; IBA; IEA
- ltv1 (ribosome biogenesis protein Ltv1): involved in, IEA; IBA
- nop14 (U3 snoRNP protein Nop14): involved in, ISS
- rps001 (40S ribosomal protein uS2): involved in, IMP PMID:14623272; IEA
- rps002 (40S ribosomal protein S0B): involved in, IMP PMID:14623272; IEA
- rps21 (40S ribosomal protein S21): involved in, IMP PMID:14623272; IEA

Genes annotated directly: involved in, IEA (4):
bms1 nat10 fap7 nob1

Genes annotated directly: involved in, IBA (13):
imp3, nam9, rps1201, rps1202, rps7, rps901, rps902, rrp14, rrp1402, sgd1, SPOM_SPBC365.04C, utp21, utp22

Genes annotated directly: involved in, ISO (4):
cms1, sac3, sac32, wdr55

Further genes annotated to more specific terms (81):
- rrp12 (ribosome biogenesis protein Rrp12)
- rps13 (40S ribosomal protein uS15)
- rrp36 (rRNA processing protein Rrp36)
- slx9 (ribosome biogenesis protein)
- utp16 (U3 snoRNP-associated protein Utp16)
- pop5 (Rnase P/MRP subunit Pop5)
- trm112 (methyltransferase complex regulatory subunit Trm112)
- utp502 (ribonucleoprotein complex protein Utp502)
- SPOM_SPAC8F11.04 (U3 snoRNP-associated Cic1/Utp30 family protein)
- dhx37 (ATP-dependent RNA helicase Dhr1)
- nop9 (RNA-binding protein Nop9)
- tsr401 (20S rRNA accumulation protein 4)
- utp11 (U3 snoRNP-associated protein Utp11)
- utp6 (U3 snoRNP-associated protein Utp6)
- utp25 (U3 associated protein Utp25)
- faf1 (rRNA processing protein Faf1)
- dip2 (U3 snoRNA associated protein Dip2)
- snu13 (U3 snoRNP-associated protein Snu13)
- mrd1 (RNA-binding protein Mrd1)
- rrp9 (U3 snoRNP-associated protein Rrp9)
- utp23 (rRNA processing protein Utp23)
- pop8 (RNase P and RNase MRP subunit Pop8)
- noc4 (Mak21 family protein)
- pop4 (Rnase P/MRP subunit)
- rps2802 (40S ribosomal protein eS28)
- pop7 (Rnase P/MRP subunit Pop7)
- rrs1 (ribosome biogenesis protein Rrs1)
- esf2 (U3 snoRNP-associated protein Esf2)
- tsr2 (rRNA processing protein Tsr2)
- mpp10 (U3 snoRNP-associated protein Mpp1)
- tif310 (translation initiation factor eIF3j (p35))
- utp5 (U3 snoRNP-associated protein Utp5)
- rps1901 (40S ribosomal protein eS19)
- fyv7 (rRNA processing protein Fyv7)
- rio1 (RIO family protein kinase)
- rmp1 (ribonuclease MRP complex subunit)
- utp15 (U3 snoRNP protein Utp15)
- pop100 (Rnase P/MRP subunit)
- lsm6 (U6 snRNP-associated protein Lsm6)
- rio2 (RIO family protein kinase)
- enp1 (bystin family U3 and U14 snoRNA associated protein)
- utp14 (U3 snoRNP protein Utp14)
- bfr2 (traub family ribosome biogenesis protein)
- utp20 (U3 snoRNP protein Utp20)
- utp10 (U3 snoRNP-associated protein Utp10)
- pwp2 (U3 snoRNP-associated protein Utp1)
- utp4 (U3 snoRNP protein Utp4)
- efg1 (rRNA-processing protein)
- sof1 (U3 snoRNP-associated protein Sof1)
- kri1 (krr family protein)
- rpp40 (Rnase P subunit)
- bud22
- rrp7 (rRNA processing protein Rrp7)
- rps1602 (40S ribosomal protein uS9)
- rrp5 (U3 snoRNP-associated protein Rrp5)
- utp8 (protein Utp8)
- rps1402 (40S ribosomal protein uS11)
- pop23 (Rnase P/MRP subunit)
- rps2801 (40S ribosomal protein eS28)
- utp13 (U3 snoRNP-associated protein Utp13)
- tsr1 (ribosome biogenesis protein Tsr1)
- utp3 (U3 snoRNP-associated protein Utp3)
- utp7 (U3 snoRNP-associated protein Utp7)
- lcp5 (U3 snoRNP-associated protein Lcp5)
- rcl1 (rRNA processing protein)
- SPOM_SPBC1105.01 (rRNA-processing Rrp12-like protein)
- tsr402 (SSU-rRNA maturation Tsr4 family protein)
- nan1 (U3 snoRNP-associated protein Nan1)
- utp24 (rRNA endonuclease Utp24)
- rok1 (ATP-dependent RNA helicase Rok1)
- rps1401 (40S ribosomal protein uS11)
- rpl701
- rps1902 (40S ribosomal protein eS19)
- enp2 (rRNA processing protein Enp2)
- gep3 (GTPase-like protein)
- rps1601 (40S ribosomal protein uS9)
- rpp21 (RNase MRP subunit)
- rpp1 (RNA-binding RNA processing protein Rpp1)
- utp18 (putative CGI-48 family protein)
- SPOM_SPAC630.06C (uncharacterized protein)
- cdh1 (SSU rRNA dimethylase)

GO term: ribosomal small subunit biogenesis
A cellular process that results in the biosynthesis of constituent macromolecules, assembly, and arrangement of constituent parts of a small ribosomal subunit; includes transport to the sites of protein synthesis.
Identifier: GO:0042274
Synonyms: ribosomal small subunit biogenesis and assembly
Parent terms: is a ribonucleoprotein complex biogenesis; part of ribosome biogenesis
Child terms with annotated genes: ribosomal small subunit assembly (12); maturation of SSU-rRNA (82)
